Phenotype: resistance to chemicals: increased (natamycin)
Species: Saccharomyces cerevisiae S288C
Database: Saccharomyces Genome Database phenotype annotations
Parent terms: is a resistance to chemicals: increased

Genes whose perturbation gives this phenotype (5):
- ERG2 (C-8 sterol isomerase ERG2): null, classical genetics PMID:18165687
- ERG3 (C-5 sterol desaturase): null, classical genetics PMID:18165687
- ERG6 (sterol 24-C-methyltransferase): null, classical genetics PMID:18165687
- IZH2 (PAQR-type receptor): null, classical genetics, significant increase in resistance to natamycin (pimaricin) PMID:22009226
- IZH3 (Izh3p): null, classical genetics, increase in resistance to natamycin (pimaricin) PMID:22009226
